GO term: mitotic DNA replication maintenance of fidelity
Species: Candidozyma auris
Database: Gene Ontology annotations
Description: Any maintenance of fidelity that is involved in mitotic cell cycle DNA replication.
Identifier: GO:1990505
Synonyms: maintenance of fidelity involved in mitotic cell cycle DNA replication; maintenance of fidelity involved in mitotic DNA replication
Parent terms: is a cell cycle DNA replication maintenance of fidelity; is a mitotic cell cycle process; part of mitotic DNA replication
Child terms with annotated genes: mitotic recombination-dependent replication fork processing (9)
Aspect: biological process
Evidence codes: IEA electronic annotation

Genes annotated directly (1):
- B9J08_003535: acts upstream of or within, IEA

Further genes annotated to more specific terms (9):
B9J08_001222, B9J08_002051, B9J08_002675, B9J08_004166, B9J08_004463, B9J08_004693, B9J08_005016, B9J08_005259, RAD51
